Organism: Homo sapiens
Source: Harmonizome dataset HMDB Metabolites of Enzymes
Set type: metabolite
Association: protein-metabolite associations by manual literature curation
Measurement: association by literature curation

Genes (34):
- APOC3 (apolipoprotein C3)
- PNLIPRP1 (pancreatic lipase related protein 1)
- APOA4 (apolipoprotein A4)
- SLC27A1 (solute carrier family 27 member 1)
- LIPC (lipase C, hepatic type)
- CPT1B (carnitine palmitoyltransferase 1B)
- MOGAT3 (monoacylglycerol O-acyltransferase 3)
- PNPLA4 (patatin like domain 4, phospholipase and triacylglycerol lipase)
- PLB1 (phospholipase B1)
- APOA1 (apolipoprotein A1)
- CEL (carboxyl ester lipase)
- PNLIP (pancreatic lipase)
- DGAT2 (diacylglycerol O-acyltransferase 2)
- PNPLA3 (patatin like domain 3, 1-acylglycerol-3-phosphate O-acyltransferase)
- LIPE (lipase E, hormone sensitive type)
- CES1 (carboxylesterase 1)
- MOGAT2 (monoacylglycerol O-acyltransferase 2)
- MTTP (microsomal triglyceride transfer protein)
- CD36 (CD36 molecule (CD36 blood group))
- APOB (apolipoprotein B)
- MOGAT1 (monoacylglycerol O-acyltransferase 1)
- P4HB (prolyl 4-hydroxylase subunit beta)
- LPL (lipoprotein lipase)
- LIPG (lipase G, endothelial type)
- MGLL (monoglyceride lipase)
- CPT2 (carnitine palmitoyltransferase 2)
- CPT1A (carnitine palmitoyltransferase 1A)
- APOA5 (apolipoprotein A5)
- PNLIPRP2 (pancreatic lipase related protein 2 (gene/pseudogene))
- LIPF (lipase F, gastric type)
- DGAT1 (diacylglycerol O-acyltransferase 1)
- APOE (apolipoprotein E)
- CETP (cholesteryl ester transfer protein)
- LIPA (lipase A, lysosomal acid type)

Gene set: TG(20:2n6/15:0/20:2n6)
Link: http://www.hmdb.ca/metabolites/HMDB53277
